Primary motor area
Mus musculus (genes given as human orthologs), Harmonizome dataset Allen Brain Atlas Adult Mouse Brain Tissue Gene Expression Profiles

Set type: tissue
Association: gene-tissue associations by differential expression of gene across tissues
Measurement: gene expression by in situ hybridization

High expression (387):
MDH1, NUDT3, CYFIP2, RGS13, LIN7B, DUSP3, PPP1R21, IMP3, C6orf163, EIF3C, OXSM, MRPL38, OIP5, MELK, EID2, ZFAND1, RPAP3, INPP5D, KLK5, TECPR2, VMO1, PCSK2, PAK5, ARPP19, NT5C,
RAB6A, TTLL11, OPCML, STAP1, TMEM42, TUBGCP6, CHRM3, BCAS2, ATRX, MLLT3, ATG9A, ANGEL1, CAMSAP2, SORL1, RNF126, TRAK2, PGM2L1, RANBP3, BORCS6, TPPP, TMEM151A, NDRG3, PPME1, PAK1, CTU1,
CYRIB, KATNAL1, TMEM14A, HNRNPU, FGFR1OP2, GNRHR, NOL4, GABRA1, SRPK2, RAB39B, GIPC1, TFEC, AP4S1, TM4SF5, KRT77, CDK1, SPTAN1, GAPDH, PRKCB, ATP1A1, VAPA, TSPAN5, DYNC1H1, KCNB1, ZNF668,
ZNF260, C17orf67, PPP1R37, FAM131B, STARD8, TRUB2, DMGDH, ARFGAP2, UNC50, CDC27, CHMP7, PSMC3, UXS1, PRADC1, ABCD2, AMDHD1, TBC1D30, TCF21, LRRC4C, EGLN1, ARNT2, DNASE1L2, TXN2, SH3BGRL3, TMEM45A,
TNFRSF18, OR10J5, GATAD2B, SELENOK, POLDIP2, AFP, HES5, EPOP, CORO1B, DPY19L1, PCNP, ATP6V1G2, CADM2, MAN1C1, KCNV1, SMTNL1, QTMAN, C15orf40, C11orf68, HPGDS, RAD52, WDR48, RB1, MMP17, ZNF471,
GAPVD1, FHOD3, MRPL48, CACNG3, SV2B, BMP1, BRK1, NGRN, SELENOW, SELE, ZNF143, ITPA, ELP6, ADAP1, UBE2G1, SRPX, RAB1A, EXTL1, SPATA31F1, OLFM2, GADD45A, OR7A17, GOLGA2, PCLO, DR1,
CTNND2, ZNF507, C2orf69, LMTK2, HCFC2, MYO18A, EVC2, ZDHHC24, TBP, VPS13A, IFITM5, MBOAT2, FAM228A, SHANK2, IL17RA, UBE2E2, CATSPERZ, TPR, IL18, ST6GAL2, H1-3, JDP2, GINS1, LOC100129520, NOC4L,
DLGAP2, CELSR2, KCNQ5, DPP3, HKDC1, RAB11FIP2, RAPH1, FXYD7, ACSM3, SPPL2C, SMAP1, DCLRE1C, ARFIP1, ATXN1, SMIM7, KLF10, IRF2BPL, NRN1L, TNFRSF11A, ATXN3, TRIM54, PROCR, ZBTB45, HSPA2, RANBP9,
CASC3, EVC, UQCC4, OVOS2P, BOD1, BMF, OPN1SW, E2F8, CTNNA2, TGFBR3, CGGBP1, PDZRN3, THNSL1, SAP30BP, MAT2B, DKKL1, PSMD2, SEPHS2, SNAP25, KIAA0319, ADGRL1, RNF8, DNAJC14, ACVR1B, NOPCHAP1,
ARL16, STARD3, VPS50, ATG4C, GRK6, DMTN, PPP4R2, WWC1, DCTN6, CWC27, COMMD2, SOAT2, TG, POP5, MAN1A2, LCLAT1, RAB17, HERC3, IL1RAPL2, MRPS17, IRF2, ATP2A2, MISP, KCNH3, CDH10,
FBXO22, R3HDM4, GNB1, APBA2, PPP3CA, DPH1, CBX6, GORAB, GNL1, STAM, KLC1, FMR1, GRIA3, WARS2, PIP4K2A, MYO9A, STK38, ABHD14A, RASSF3, STK25, TMEM63C, NLGN1, CDC26, ARHGAP32, ATP6V1D,
VPS8, ACAP3, BSN, SLC17A5, EPHB6, RBM34, EMC4, PPP2R2C, STAT4, MAPK11, CAPN5, KIF3B, ITPKA, CDK8, NANOS1, FYRD1, KCNH7, APBB3, ZWINT, PREX1, TNFAIP6, CACNB1, VPS45, GNL2, CHMP4C,
RPL27, RNF146, USP12, ADAM15, NAPA, ZGPAT, PSMB10, ATOH8, MYRIP, PRICKLE1, SLC44A3, DGKI, MTERF2, ZDHHC8, WNT10A, RPH3A, NCOR2, LOC101928761, DHH, TMEM196, SHISA4, PTPN20, SUSD5, DNAJA2, ARL6IP5,
SEL1L, POLR2G, UBE2B, LY6E, CEP57L1, ZNF771, RGS4, TTC7A, TTC9B, DACT2, IDO2, TRIM50, EIF2B1, IGFBP6, SNUPN, FSCN1, TNPO2, LRRN4, MTERF1, AQP2, RAPGEF1, GBP5, DMAC1, CAMK2A, TPGS1,
PGK1, ADRA2C, CEBPE, CLDN14, MAGI2, ARL5C, TMEM38A, MRAS, RPS6KA3, GLT8D2, GPHB5, SLC39A10, PGBDF, ZSCAN5B, LTK, HSPBP1, CYP27B1, CREBBP, CCIN, MYL4, CYB561, UBTD2, RBM5, RAD51C, ANTXRL,
COMMD3, SLC16A7, MAP6, SEC13, NRN1, TAF2, TSGA10IP, DTX4, CAMTA2, CDK17, VGLL3, PSMB3

Low expression (473):
ZNF496 HPSE2 PRSS45P EPGN PBX1 OR6S1 IZUMO1 ADAMTS1 ANXA2 LCN9 SLC67A1 TSHB SPMIP9 PDE1C IZUMO3 MMP28 SLC6A12 ZBTB14 CGRRF1 STPG4 EMC9 ING5 CRYBG3 SEMA3B STK32A
TAS2R42 TRPM3 LRIG1 TACR3 NR4A2 CNPY1 OR4C3 SOX13 BTG1 NFYC ANKRD65 ODAD2 CRY1 METTL22 TULP4 CEP70 ICE2 IRF6 CBLIF MOB3A RTEL1 PHGDH PRPS1L1 BCAN FTCD
A2M EXOSC1 STOM CEP112 IL17RB NCOA4 CD81 AMIGO2 GJA1 PIGP CNOT6 IGF2 SPAST SH2D1B C19orf38 IQCF1 AMN PCDHB1 LEFTY2 SREBF1 NFIL3 MUSTN1 APOOL CDH2 SYTL3
PAFAH1B3 RPN2 C16orf96 CTNNA3 SCARB1 DGKA GADD45G LGALS9B WDR86 CFAP65 ATP11A LOC730159 LMO1 CYP7A1 NUDT7 HOPX PELO C1QL2 GFAP TRAPPC3L APOBEC3B CALB2 HIGD1A C4orf51 MEIOC
AMDHD2 SLC31A1 SERPINH1 TMEM225 MALL PCSK6 SELENOP RXRB AQP4 SLC34A3 SLC6A4 MAGEB1 RCBTB2 GALNT1 LRRC42 PARVG CNDP1 VEGFD NDUFAF8 CDS2 TAS2R7 TMEM236 FAM76B GPC4 TCF7L2
GAL CCDC6 SNX22 DENND5A FLNA ECE2 OLFML1 SLC18A1 CHST2 HEPACAM GALR1 TBC1D4 SEMA4G VAV1 MMP8 GKAP1 GEN1 PLA2G12A SLC22A6 RORC CLEC12A MESP1 ERMAP PLXNC1 MTRFR
NDUFAF2 RET BICC1 ANKRD1 MKRN1 CLDN10 ADAM30 PRSS37 DAAM2 RASGRP3 FRMD4A BTBD16 DNASE1 LAT TMX1 GSDME TPPP3 ASTL CCDC137 SLCO1B3 SOX10 CORO1C RYR3 APPL2 SCML4
TMLHE SLC9B1 AGPAT3 DYNLT5 QKI ZBTB20 SLC4A4 NELL1 GNAT1 COPB2 TAS2R31 CA14 AMPD3 HBEGF KNL1 HLA-DQA1 PDGFRB WSCD1 KIF5B STEAP4 MLANA CNN3 PLEKHG2 KRT40 ACCS
GK SMOC1 COL5A2 PELI2 PLA2G1B CD74 S100A16 GLUL EBF3 GRIN2D CNTFR TBKBP1 GFRA1 GLTP YDJC HHAT CGNL1 SPARC PACS2 CLIC6 OR4M1 ZNF667 MCM6 HOXD10 CD63
POFUT2 TMEM63A SSPOP IRF1 MBOAT1 KCNJ13 C19orf18 ZDHHC11 PRKAB1 ZNF219 RCL1 TTC24 RHOG TGFB3 KCNE4 DNAAF2 MBP ANKUB1 SLC5A3 PLXDC1 MKI67 CEP120 NGB CFDP1 BCAS1
EDEM1 NDRG1 NUBPL NDUFV3 MRPS28 OSBPL9 VSX1 FRS3 PLEKHG3 ITGAE ZNF598 CTLA4 TAS1R3 OLIG1 COL6A6 SLAIN2 VIT NRF1 SHISAL1 OR1N2 NTS MAPK3 VWA1 ATP2C2 ARMH3
CACHD1 PLA2G7 GRB10 DYTN VTN RPL17 SLC6A9 AK8 AIF1L SLC35D2 CALML5 ACE SLC6A13 PBLD ENTREP1 CDK20 SEMA6D ZP2 ATP2B3 ISOC1 PPP1R13B ABCA9 RPL14 KICS2 OSM
CAV1 PLP1 CAPN13 SLC36A4 CD248 PRDM5 FNTA TIMP3 PAPOLA FGFR3 ATF3 LRRC52 CIDEA SEMA6A GJC3 REC8 FBXL13 ACSM2A ALDOC TEX11 SPAG1 ITSN1 JARID2 MAGEL2 IKZF1
SRSF2 COL9A1 TMEM247 TSPAN2 LIMS1 SON MAP2K2 ELL3 CRTC3 PAX3 SEC31B COL9A3 RASSF2 ST8SIA4 BEST2 SLCO3A1 SLC29A1 TRAF5 PAX6 GHR CFAP206 CHPT1 NID2 SUV39H2 PDE9A
FGD5 ANO6 MARVELD3 B4GALT4 TRAP1 LVRN PAX7 NOTCH3 SIRT2 ARRDC3 IL21 ALDH1A2 RNF7 CLDN5 CD44 ETS1 BET1 SLC18A2 RGS3 ATP5PF KCNK13 ZNF502 NGFR ID1 DIPK1C
FASN LAMB2 KLK3 TMEM38B CXCR4 ANKFN1 TBC1D32 PLEKHH1 HTR2C PALLD PTGDS ENDOD1 SERINC5 PDXK ABCG8 SIGLEC1 DCAF11 ZNRD2 UNC93A LHX5 MYLK PCBP3 PDGFRA RSAD2 HSPB8
RAB3IL1 STAB1 DES ETAA1 ADAMTS5 TMEM242 CARHSP1 SHOC1 CST3 GATM CLIC4 EMG1 VCAM1 GPR37 DCP1B SRMS NAPEPLD NUCB1 SLC4A7 MROH7 DOCK6 PLEKHF2 KRT84 ARHGEF10 PTH
GFUS NIPAL1 TSTD1 SHISA6 RNASET2 IVD OVCH2 DBI NRSN2 PTPN18 MYBL1 ZFHX3 CA2 ETV3 IL15RA NCS1 USP18 NPBWR1 CD48 SLC7A5 CD5L HMGCS2 ORMDL3 CLDN2 DTNA
WSB1 PSAPL1 ERGIC1 UBE2L3 DNAH10 SLC26A11 GFI1B FHL1 FADS1 FGFR1 RCAN3 DNAJC24 MKLN1 ALDH2 STAT3 EMP1 VSX2 ADAM28 CLDN1 ADCY8 MFSD2A IGFBP3 PNMA8B
